Smoothened-type receptors (SMO)
Drosophila melanogaster, FlyBase gene groups

Identifier: FBgg0000135
Parent terms: subgroup of Class f gpcrs (GPCR-F)

Members (1):
- smo (smoothened)
